# prediabetes syndrome

Organism: Homo sapiens
Source: Harmonizome dataset DISEASES Text-mining Gene-Disease Association Evidence Scores
Set type: disease
Association: gene-disease associations from automated text-mining of biomedical literature
Measurement: association by text-mining

Genes (169):
INS, CRP, HSF5, SLC30A8, GCG, FNDC5, LEP, GAD2, DPP4, TRBV19, MTNR1B, PJA2, TCF7, MAFA, ATP5MG, ALB, COG2, TCF7L2, MTMR9, VPREB1, GGT1, ZFR, CPA2, C1QTNF9, PRKAB2,
PPARG, SLC4A8, ACE, IRS1, PFKFB4, GGT2P, MIR191, IL6, UCP3, GIP, C2CD4B, KCTD15, TSPAN8, DGKB, APOB, GCK, IGF2BP2, INSR, PRDX4, GHRL, SERPINE1, TXNIP, HHEX, RAB10, PPARGC1A,
FOXO6, GNPDA2, SIK2, OR10K2, PRDM16, SLC47A1, CDC123, NKX6-1, MIR186, PRKAA2, OGT, TES, BGLAP, CAMK1D, FOXJ2, RBP4, INSM2, SELE, IDE, CYREN, NEGR1, PDE6D, GRK5, ICAM1, PRKAA1,
CPA1, DACH1, KCNJ11, LEPR, CNOT1, SNRNP40, CDK5R1, CLTRN, GLP1R, SYNM, SLC2A4, ATP2A3, CACNA1D, HIRA, PTPRD, DECR1, UCP2, MIR197, FTL, FTH1, ATP5F1B, SIRT3, IAPP, IFNL2, THADA,
PRG4, RETN, GGCT, FBXO42, ADCY2, SIRT1, AHSG, KCNQ1, CELA2A, SERPINA3, SOCS3, LIPE, CHAD, GLIS3, ADAMTS9, UCP1, BCHE, LAD1, CST3, LPA, SERPINA6, OR10T2, COL9A2, MDH2, SLC22A2,
HES4, NPHS1, TNF, GAD1, GCH1, NDUFS7, MDH1, GCKR, MIR146A, CAV3, PALLD, CFAP74, PTPN3, IGFBP1, ADCY5, NRF1, CTRC, IGF1, WFS1, PPARA, PTPN12, CDKAL1, CRY2, NDUFS4, HLA-DQB1,
AKT1, CD4, PFKFB3, MAP3K1, SOD2, FABP3, AGER, STAP2, SLC30A10, MIR96, MRS2, SELP, GIPR, MIR192, VWF, CCL26, CS, TALDO1, PON1
